# peptic ulcer disease

Organism: Mus musculus
Source: Alliance of Genome Resources disease annotations
Evidence codes: IEA electronic annotation

Ulcer that occurs in the regions of the GASTROINTESTINAL TRACT which come into contact with GASTRIC JUICE containing PEPSIN and GASTRIC ACID. It occurs when there are defects in the MUCOSA barrier. The common forms of peptic ulcers are associated with HELICOBACTER PYLORI and the consumption of nonsteroidal anti-inflammatory drugs (NSAIDS).

Associated genes (13):
- Il27 (interleukin 27): marker via orthology, IEA based on IL27 (Hsa)
- Cyp2c38 (cytochrome P450, family 2, subfamily c, polypeptide 38): implicated via orthology, IEA based on CYP2C19 (Hsa)
- Cyp2c39 (cytochrome P450, family 2, subfamily c, polypeptide 39): implicated via orthology, IEA based on CYP2C19 (Hsa)
- Hpgd (hydroxyprostaglandin dehydrogenase 15 (NAD)): marker via orthology, IEA based on Hpgd (Rno)
- H2-Eb2 (histocompatibility 2, class II antigen E beta2): implicated via orthology, IEA based on HLA-DRB1 (Hsa)
- Il33 (interleukin 33): implicated via orthology, IEA based on IL33 (Hsa)
- Cyp2c37 (cytochrome P450, family 2. subfamily c, polypeptide 37): implicated via orthology, IEA based on CYP2C19 (Hsa)
- Gsr (glutathione reductase): marker via orthology, IEA based on Gsr (Rno)
- H2-Eb1 (histocompatibility 2, class II antigen E beta): implicated via orthology, IEA based on HLA-DRB1 (Hsa)
- Cnr1 (cannabinoid receptor 1): implicated via orthology, IEA based on Cnr1 (Rno)
- Hmox1 (heme oxygenase 1): implicated via orthology, IEA based on Hmox1 (Rno)
- Cyp2c50 (cytochrome P450, family 2, subfamily c, polypeptide 50): implicated via orthology, IEA based on CYP2C19 (Hsa)
- Cyp2c29 (cytochrome P450, family 2, subfamily c, polypeptide 29): implicated via orthology, IEA based on CYP2C19 (Hsa)

Further genes annotated to more specific terms (60):
Aco1, Ada, Agt, Alb, Angpt1, Angpt2, Bad, Bcl2, Bcl2l1, Bmp4, Casp3, Cat, Cblif, Ccl5, Cftr, Cldn3, Cldn4, Col18a1, Egf, Egfr, F11r, F13a1, Fas, Fasl, Fgf2,
Fos, Foxo4, Hrh3, Idua, Igf1r, Il13, Il25, Il5, Mapk1, Mapk3, Mmp13, Mmp2, Mmp3, Mmp9, Muc5ac, Muc6, Nos3, Oxt, Oxtr, Psmb9, Ptger1, Ptges, Ptgs2, Slc11a2, Sst,
Stat3, Tek, Tff1, Tfrc, Timp1, Tjp1, Tnf, Trpv1, Vdr, Vegfa

Identifier: DOID:750
Synonyms: acute peptic ulcer with hemorrhage; acute peptic ulcer with hemorrhage and perforation; acute peptic ulcer without hemorrhage and without perforation; gastroduodenal ulcer; gastroduodenal ulcers; marginal ulcer
Parent terms: is a duodenum disease; is a stomach disease; is a Ulcer
Child terms with annotated genes: Zollinger-Ellison syndrome (3); gastric ulcer (39); peptic esophagitis (13); duodenal ulcer (7)
